# scatter factor/hepatocyte growth factor signaling pathway

Organism: Homo sapiens
Source: Rat Genome Database Pathway Ontology annotations
Evidence codes: ISO sequence orthology; TAS traceable author statement

Scatter factor/hepatocyte growth factor signaling impacts on various biological processes such as proliferation and survival, morphogenesis and motility. SF/HGF and its receptor c-Met have also been implicated in tumor growth and angiogenesis.

Genes annotated directly (11):
- CBL (Cbl proto-oncogene): TAS PMID:18175071
- CRKL (CRK like proto-oncogene, adaptor protein): TAS PMID:14685170
- GAB1 (GRB2 associated binding protein 1): TAS PMID:14685170; TAS PMID:18175071
- GRB2 (growth factor receptor bound protein 2): TAS PMID:14685170; TAS PMID:18175071
- HGF (hepatocyte growth factor): TAS PMID:14685170; TAS PMID:18175071
- MET (MET proto-oncogene, receptor tyrosine kinase): TAS PMID:14685170; TAS PMID:18175071; ISO PMID:17065554
- PIK3R1 (phosphoinositide-3-kinase regulatory subunit 1): TAS PMID:14685170; TAS PMID:18175071
- PLCG1 (phospholipase C gamma 1): TAS PMID:14685170; TAS PMID:18175071
- PTPN11 (protein tyrosine phosphatase non-receptor type 11): TAS PMID:14685170; TAS PMID:18175071
- SHC1 (SHC adaptor protein 1): TAS PMID:14685170; TAS PMID:18175071
- SRC (SRC proto-oncogene, non-receptor tyrosine kinase): TAS PMID:14685170; TAS PMID:18175071

Identifier: PW:0000578
Parent terms: is a growth factor signaling pathway
Child terms with annotated genes: altered scatter factor/hepatocyte growth factor signaling pathway (1)
